# 11983058-Table1

Organism: Homo sapiens
Source: Harmonizome dataset GeneSigDB Published Gene Signatures
Set type: PubMedID
Association: gene-PubMedID associations by PubMedID of publication reporting gene signature
Measurement: association by data aggregation

Genes (46):
- SQSTM1 (sequestosome 1)
- CCND3 (cyclin D3)
- CD63 (CD63 molecule)
- CXCR4 (C-X-C motif chemokine receptor 4)
- TCF3 (transcription factor 3)
- ZNF22 (zinc finger protein 22)
- MPO (myeloperoxidase)
- PSMA6 (proteasome 20S subunit alpha 6)
- BLK (BLK proto-oncogene, Src family tyrosine kinase)
- CSTA (cystatin A)
- S100A13 (S100 calcium binding protein A13)
- PSMB8 (proteasome 20S subunit beta 8)
- ALDOA (aldolase, fructose-bisphosphate A)
- NUP88 (nucleoporin 88)
- APLP2 (amyloid beta precursor like protein 2)
- STMN1 (stathmin 1)
- LEPR (leptin receptor)
- TOP2B (DNA topoisomerase II beta)
- CTSD (cathepsin D)
- CD19 (CD19 molecule)
- LRPAP1 (LDL receptor related protein associated protein 1)
- CD79B (CD79b molecule)
- ATRX (ATRX chromatin remodeler)
- MYL6B (myosin light chain 6B)
- CST3 (cystatin C)
- FAH (fumarylacetoacetate hydrolase)
- PLCB2 (phospholipase C beta 2)
- GRN (granulin precursor)
- SRGN (serglycin)
- TALDO1 (transaldolase 1)
- RBBP4 (RB binding protein 4, chromatin remodeling factor)
- SPTBN1 (spectrin beta, non-erythrocytic 1)
- EZR (ezrin)
- TAP1 (transporter 1, ATP binding cassette subfamily B member)
- DNTT (DNA nucleotidylexotransferase)
- CEBPD (CCAAT enhancer binding protein delta)
- UBL4A (ubiquitin like 4A)
- CLU (clusterin)
- LYN (LYN proto-oncogene, Src family tyrosine kinase)
- GTF2I (general transcription factor IIi)
- SPI1 (Spi-1 proto-oncogene)
- MLLT11 (MLLT11 transcription factor 7 cofactor)
- LTB (lymphotoxin beta)
- CFD (complement factor D)
- CD33 (CD33 molecule)
- HOXA9 (homeobox A9)

Study: PMID:11983058
Link: http://genesigdb.org/genesigdb/signaturedetail.jsp?signatureId=11983058-Table1
